HMDB Metabolites of Enzymes
Organism: Homo sapiens
Source: Harmonizome
Biomolecular interactions between metabolites and proteins, such as processing enzymes, curated from literature

L-Malic acid: FH, MDH1, MDH2, ME1, ME2, ME3
Adenosylcobalamin: MMAA, MMAB, MMUT
Sedoheptulose: KHK, SHPK, TALDO1, TKT, TKTL1, TKTL2
  A ketoheptose that has formula C7H14O7. (Chemical Entities of Biological Interest Ontology, CHEBI_16802)
Tafluprost free acid: PTGFR
Metyrosine: TH
Sarcosine: DMGDH, GNMT, PIPOX, SARDH, SLC36A2
N1,N12-Diacetylspermine: PAOX
  An acetylspermine that has formula C14H30N4O2. (Chemical Entities of Biological Interest Ontology, CHEBI_28101)
Phenol sulphate: SULT1A1, SULT1A2, SULT1A3
Guanabenz: ADRA2A, CYP1A2
Palonosetron: CYP1A2, CYP2D6, CYP3A4, HTR3A
11-Epi-PGF2a: AKR1C3
Repaglinide: ABCC8, CYP2C8, CYP3A4, PPARG
Didanosine: PNP, SLC22A6
  A purine 2',3'-dideoxyribonucleoside that is inosine in which the hydroxy groups at both the 2' and the 3' positions on the sugar moiety have been replaced by hydrogen. (Chemical Entities of Biological Interest Ontology, CHEBI_490877)
Aliskiren: CYP3A4, REN
Ketorolac: PTGS1, PTGS2
Pectic acid: UGT1A1, UGT1A4, UGT1A6, UGT1A9, UGT2B4, UGT2B7
  An polyanionic polymer obtained by global deprotonation of the carboxy groups of pectin. (Chemical Entities of Biological Interest Ontology, CHEBI_68837)
Cefalotin: SLC15A1, SLC15A2, SLC22A11, SLC22A5, SLC22A6, SLC22A7
  A semisynthetic, first-generation cephalosporin antibiotic with acetoxymethyl and (2-thienylacetyl)nitrilo moieties at positions 3 and 7, respectively, of the core structure. Administered parenterally during surgery and to treat a wide spectrum of blood infections. (Chemical Entities of Biological Interest Ontology, CHEBI_124991)
Nicergoline: ADRA1A, CYP2D6
Arachidonyl-CoA: ACOT1, ACOT2, ACOT4, ACOT7, ACOT8, BAAT
2-Polyprenyl-6-methoxyphenol: COQ6
Spirapril: ACE, SLC15A1, SLC15A2
Nitroxoline: METAP1
Dimethylamine: DDAH1, DDAH2, MAOA, MAOB
  A secondary aliphatic amine where both N-substituents are methyl. (Chemical Entities of Biological Interest Ontology, CHEBI_17170)
CL(22:6(4Z,7Z,10Z,13Z,16Z,19Z)/20:4(5Z,8Z,11Z,14Z)/18:3(6Z,9Z,12Z)/18:2(9Z,12Z)): APOH, CRLS1, LCLAT1
5-Hydroxy-L-tryptophan: DDC, IDO1, IDO2, TPH1, TPH2
  The L-enantiomer of 5-hydroxytryptophan. (Chemical Entities of Biological Interest Ontology, CHEBI_17780)
12(S)-Leukotriene B4: CYP4F2, CYP4F3
Ethosuximide: CACNA1G, CYP2E1, CYP3A4, CYP3A43, CYP3A5, CYP3A7
  A dicarboximide that is pyrrolidine-2,5-dione in which the hydrogens at position 3 are substituted by one methyl and one ethyl group. An antiepileptic, it is used in the treatment of absence seizures and may be used for myoclonic seizures, but is ineffective against tonic-clonic seizures. (Chemical Entities of Biological Interest Ontology, CHEBI_4887)
Encainide: CYP2D6, SCN5A
Mevalonic acid-5P: MVK, PMVK
Propionic acid: ACSS1, ACSS2, ACSS3, GPHN
